Organism: Homo sapiens
Source: GenCC gene-disease validity submissions

Genes (2):
- KLC2 (kinesin light chain 2): limited (autosomal recessive, Ambry Genetics); limited (autosomal recessive, Labcorp Genetics (formerly Invitae)) PMID:15852396 PMID:26385635; supportive (autosomal recessive, Orphanet) PMID:26385635; strong (autosomal recessive, PanelApp Australia) PMID:26385635
- FLRT1 (fibronectin leucine rich transmembrane protein 1): supportive (autosomal recessive, Orphanet) PMID:24482476

Disease: spastic paraplegia, optic atropy, and neuropathy
Identifier: MONDO:0012297
